Disease: primary ovarian insufficiency 9
Species: Rattus norvegicus
Database: Alliance of Genome Resources disease annotations
Description: A primary ovarian insufficiency that has material basis in compound heterozygous mutation in the HFM1 gene on chromosome 1p22.
Identifier: DOID:0080866
Synonyms: HFM1-RELATED CONDITION; POF9; premature ovarian failure 9
Parent terms: is a autosomal recessive disease; is a primary ovarian insufficiency
Evidence codes: IEA electronic annotation

Associated genes (1):
- Hfm1 (helicase for meiosis 1): implicated via orthology, IEA based on HFM1 (Hsa)
